GO term: glycerol-3-phosphate shuttle
Species: Homo sapiens
Database: Gene Ontology annotations
Description: The process of transferring reducing equivalents from NADH in the cytosol into the mitochondria via glycerol-3-phosphate. Cytosolic glycerol-3-phosphate dehydrogenase uses NADH to convert dihydroxyacetone phosphate (DHAP) to glycerol-3-phosphate (G3P) in the cytosol; G3P then diffuses into the mitochondria where mitochondrial glycerol-3-phosphate dehydrogenase uses FAD to convert G3P back to DHAP; the electrons on the reduced FADH2 are then available for use in the electron transport chain, and DHAP returns to the cytosol to complete the cycle.
Identifier: GO:0006127
Synonyms: glycerol phosphate shuttle; glycerophosphate shuttle
Parent terms: is a NAD+ metabolic process
Aspect: biological process
Evidence codes: IBA biological aspect of ancestor; IEA electronic annotation; TAS traceable author statement

Genes annotated directly (1):
- GPD2 (glycerol-3-phosphate dehydrogenase 2): involved in, TAS; IBA; IEA
